RP11-343H5.4
Homo sapiens, miEAA, NPInter mature

microRNAs (12):
hsa-miR-376c-3p, hsa-miR-330-3p, hsa-miR-497-3p, hsa-miR-16-1-3p, hsa-miR-326, hsa-miR-503-3p, hsa-miR-15b-5p, hsa-miR-1224-3p, hsa-miR-103a-2-5p, hsa-miR-299-3p, hsa-miR-195-3p, hsa-miR-424-5p
